Disease: Ovotestis
Species: Homo sapiens
Database: DisGeNET, all sources
UMLS: C4551490
Class: Congenital Abnormality

Score 0.1 to 0.3 (6):
- SRY (sex determining region Y)
- COX7B (cytochrome c oxidase subunit 7B)
- HCCS (holocytochrome c synthase)
- WNT4 (Wnt family member 4)
- NDUFB11 (NADH:ubiquinone oxidoreductase subunit B11)
- RSPO1 (R-spondin 1)

Score below 0.1, mostly text-mined (2):
AMH GNRH2
